Organism: Mus musculus
Source: miEAA, NPInter precursor

microRNAs (2):
mmu-mir-125a mmu-mir-125b-1

microRNA set: NONMMUG039426
